Emerin regulatory complex
Homo sapiens, Harmonizome dataset CORUM Protein Complexes

Link: http://mips.helmholtz-muenchen.de/genre/proj/corum/complexdetails.html?id=5609
Set type: protein complex
Association: protein-protein complex associations from curated complexes
Measurement: association by literature curation

Genes (9):
H1-1, RBL1, HDAC1, LMO7, EMD, HDAC3, BANF1, H3C1, ACTB
